# GTPase regulator activity

Organism: Mus musculus
Source: Gene Ontology annotations
Aspect: molecular function
Further genes annotated only to more specific terms: 418
Evidence codes: IDA direct assay; IEA electronic annotation; IGI genetic interaction; IMP mutant phenotype; ISO sequence orthology; NAS non-traceable author statement; TAS traceable author statement

Binds to and modulates the activity of a GTPase.

Genes annotated directly (12):
- Arl2bp (ADP-ribosylation factor-like 2 binding protein): enables, ISO PMID:10488091
- Sirpa (signal-regulatory protein alpha): enables, ISO
- Dnaja3 (DnaJ heat shock protein family (Hsp40) member A3): enables, IDA PMID:11116152
- Sgsm3 (small G protein signaling modulator 3): enables, NAS PMID:15709751
- Ralgds (ral guanine nucleotide dissociation stimulator): enables, IEA; ISO
- Syde1 (synapse defective 1, Rho GTPase, homolog 1 (C. elegans)): enables, ISO PMID:27917469
- Gopc (golgi associated PDZ and coiled-coil motif containing): enables, IDA PMID:11162552
- Krit1 (KRIT1, ankyrin repeat containing): enables, TAS PMID:11161805; IEA
- Rgs12 (regulator of G-protein signaling 12): enables, IEA; ISO
- Arhgdig (Rho GDP dissociation inhibitor gamma): enables, IDA PMID:8939998
- Rap1gds1 (RAP1, GTP-GDP dissociation stimulator 1): enables, IDA (occurs in fibroblast of cardiac tissue; has input Rac1) PMID:26975711; IMP (occurs in fibroblast of cardiac tissue; has input Rac1) PMID:26975711
- Hmgcr (3-hydroxy-3-methylglutaryl-Coenzyme A reductase): enables, IGI with Nf1 PMID:16271875

Genes annotated directly: enables, IEA (6):
Gpsm3, Pcp2, Gpsm1, Gpsm2, Rgs14, Rap1gap

Identifier: GO:0030695
Parent terms: is a nucleoside-triphosphatase regulator activity
Child terms with annotated genes: guanyl-nucleotide exchange factor activity (214); guanyl-nucleotide exchange factor adaptor activity (2); GDP-dissociation inhibitor activity (16); GTPase inhibitor activity (5); GTPase activator activity (220)
